Gene list: plasma lipoprotein particle
Species: Homo sapiens
Database: Harmonizome dataset COMPARTMENTS Text-mining Protein Localization Evidence Scores
Description: A spherical particle with a hydrophobic core of triglycerides and/or cholesterol esters, surrounded by an amphipathic monolayer of phospholipids, cholesterol and apolipoproteins. Plasma lipoprotein particles transport lipids, which are non-covalently associated with the particles, in the blood or lymph. (Gene Ontology, GO_0034358)
Set type: cellular component
Association: protein-cellular component associations from automated text-mining of biomedical literature
Measurement: association by text-mining

Genes (718):
APOB, LPA, APOE, APOA1, COG2, LPL, CRP, INS, LDLR, CETP, APOA2, LCAT, PON1, APOC3, SCARB1, OLR1, ALB, HMGCR, ABCA1, SCARB2, CD36, PCSK9, MTTP, PLA2G7, LEP,
PLTP, LIPC, ACE, CYP7A1, VCAM1, MYDGF, SHBG, SOD2, APOC2, ICAM1, SERPINE1, APOA5, GOT2, IL6, CCL2, ABCG1, GOT1, NOS3, SELE, PPARG, TGM4, CHD1L, VWF, PLG, GPX1,
GPX5, GPX4, VLDLR, PLA2G1B, APOH, TNF, LIPG, USF1, PON2, SREBF2, APOA4, RETN, APOC1, MPO, GGT1, HBA2, SCARF1, PPARA, HBA1, F7, CAT, PON3, SREBF1, PLAT, IGF1,
CEL, TF, ABCG5, CSN1S1, ABCG8, ALPL, ALPG, ALPP, COG1, SOAT1, ANGPTL3, SELP, FASN, NPC1L1, APOM, F3, SPINK5, APOF, PNLIP, FDFT1, SERPINC1, GPIHBP1, SAA1, PLGLB1, NPC1,
APOD, RBP4, DLL1, NAMPT, IL1B, SULT2A1, FABP2, MMP9, KDR, GCG, CXCL16, F2, TFPI, SCD, FTH1, HMGA2, HPR, CP, F8, PCDH8, PTH, DGAT1, DGAT2, LRP8, FTL,
HP, POMC, ELANE, HCAR2, NR1H3, CDH5, EDN1, ETV3, CD4, CD40LG, PSRC1, CYP27A1, PROM1, MYLIP, DECR1, PIK3C2A, MTHFR, LIPE, LRP2, PLA2G10, REN, SDC2, CELSR2, GHRL, AKT1,
SORT1, SOAT2, KNG1, FN1, TLR4, CST3, CD34, GGT2P, ANGPTL4, LRP5, CXCL8, GSR, PCLAF, CES1, FBXL20, SAR1B, FADS1, TTR, GIP, NR1H4, PLA2G2A, THBD, LDLRAP1, CD68, TGFA,
APOL1, TTPA, ESR1, MSR1, SERPINA12, SLCO1B1, LEPR, BGN, TGFB1, FABP4, VEGFA, AHSG, MMP2, PCSK7, LTF, PEMT, SAA2, FADS2, IRF6, GET4, CD79A, IFNL3, PNPLA3, FLT1, HMOX1,
LRP6, TXNL4B, RARRES2, PROS1, PTAFR, JUN, TRIB1, LRP1B, PLIN2, IL10, PTGS2, BGLAP, FGF21, PGF, PPBP, APOC4, INSR, MANF, APOBR, KIF6, CYBA, LOX, ARL6IP5, ESAM, CASP3,
PF4, ITGAM, CXCR6, SOD3, CAV1, MLXIPL, CADM1, CCR2, HMGA1, GLP1R, BCHE, NAT10, SMPD1, HSPD1, CSF2, HMGCS1, IL18, MBTPS1, CXCL14, FGF2, ADRB3, LBP, COASY, UBAP1, ACLY,
ADIPOQ, PPP1R3B, TLR2, MGAM, FTO, PER2, CILP2, G6PD, MLX, ANXA5, CMA1, TSPO, ACAT1, CD40, CD44, SORL1, AGER, PCYOX1, PER1, MIF, CBY3, IRS1, LIPA, UTS2, STAB1,
PPIG, PRL, ACSS2, CIDEB, B3GALT4, PYY, STARD8, DPP4, IGFBP3, IL1A, SQLE, NPC2, C3, FBL, DUOX2, CTSC, MMP1, PLAU, FADS3, CCT4, GSTA1, RXFP1, GSTA3, CLU, DUOX1,
TIE1, GSTA2, GSTA4, SCAP, GALNT2, NOX4, FLAD1, VCAN, FGF1, MCAM, MGP, F12, ELOVL2, PBX4, CABIN1, BLOC1S4, TNFRSF11B, PPARD, VAT1, TIMP1, SERPINF2, MAPK3, CYP2C9, CTSD, PLA2G2D,
AGT, KLK3, IGLV3-10, IGLV3-9, CYP51A1, SLC10A2, THADA, TTC39B, ACP3, PDGFB, ABCB4, SIRT1, PLA2G12B, CDH13, AADAC, TFRC, ALLC, RXFP2, ELP1, MVK, GNRH1, IGLV5-48, CYP3A4, DCN, CXCL12,
PNPLA2, TGM5, IGLV1-47, OR10K2, ITGA2B, CLPS, F5, HMGCS2, TTC34, SUGP1, F9, ITLN1, SERPINA6, ZPR1, ZNF664, AMY2A, LPIN1, LPIN2, FGD1, ADRB2, SRY, HDLBP, SCP2, ALOX15, FCGR1A,
STAR, CUBN, CYGB, MAPK8, HPX, STAB2, ABCA7, PTGIR, PLIN1, MPIG6B, SPTLC3, STX8, FOXO1, NUTM1, LCA10, PTPN1, FGF19, SOST, GLB1, PLA2G2E, ZDHHC23, CES3, GPR135, GPR85, CFD,
TNNT2, CD86, SMPD2, IL2, SERPINA7, ACACA, BAX, ALOX5, CPT1A, CPB2, CD163, PDZK1, SLC27A1, ABCB11, INSIG2, SPTLC1, RELN, SDC1, PRODH, MMP14, IRS2, OSBP, ABCG4, CD81, LSR,
FOXP3, LTB4R, SEMA6C, B4GALNT2, GPANK1, ICAM2, DHCR7, SRC, INSL3, ELOVL6, SAA4, HSPA4, GCK, TPO, HBEGF, INSIG1, ESR2, GPX3, CBY1, FBLL1, TIMP2, APOO, NFKBIA, CBS, C5AR2,
PRSS30P, IL4, HNF1A, OR4F29, THBS1, EGR1, BTN2A1, SST, NOVA2, SPTLC2, LYVE1, SLC27A4, SRR, CNR1, MMP3, IGLV9-49, MAPK14, ASRGL1, SRFBP1, FBLIM1, BPI, ADIPOR1, TNFRSF1B, CFH, FOS,
LYPLAL1, EDNRA, NOS2, C5AR1, PRELID2, TAS2R50, ZNF343, SPTY2D1, TBL2, GPBAR1, MB, S100A8, PPAN, CSF1R, MTNR1B, KLF2, AAAS, DYNLL1, CTSS, AFP, LYPLA1, CXCR2, GAPDH, SLC67A1, ADIPOR2,
GSTT4, IGFBP1, MAPK8IP1, APCS, TRIM37, LMF1, LSS, GSTT1, CHL1, NAAA, HNF4A, CHI3L1, MMP12, PER3, FAM174A, MAMSTR, MYBPHL, CFAP44, GPR25, GC, SPP1, ITGB3, TP53, SP1, CCL3,
IGLV2-14, ABCB1, PCTP, PRRC2A, ATR, HSD11B1, CXCL10, DAB2, ADH1B, ARHGAP4, SELL, DR1, MLN, ABCA2, ATP1A1, GLT8D2, SEBOX, ITGA4, SERPINA1, HSD3B1, LGALS1, P4HB, CUTA, MAPK9, FHL1,
SDR39U1, OCLN, GPR171, NAXE, CYP11B2, NPY, RTL4, PLA2G4A, JPH3, UCP2, NR0B2, HLCS, CSH1, LST1, IL31RA, ARL8A, CCDC92, ACTG1, NPPA, TCHH, AKR1B1, LPIN3, GPR83, G6PC1, OSBPL11,
JAK2, PDGFC, IAPP, CTSB, MAP9, DNAH10, UGT2B4, NDST1, PCSK5, A1CF, CD5, TMT1B, SULF2, ENPP7, LRP10, TM6SF2, STAP2, CROT, ADH7, ACACB, ADH5, TSC22D4, PXDN, VAMP7, CER1,
CSTB, ZNHIT1, RBP1, YRDC, SACK1H, DAND5, PRKAA1, DHRS7, BHMT, ACSL1, ACSL3, TNFSF14, ARFRP1, REPIN1, RBP2, OSBPL8, FRMD5, PSAT1, COBLL1, JMJD1C, ELOVL5, SLC35B2, TSKU, ARL5A, WRAP73,
SNTB1, SLC27A6, ALPI, RBP5, ARL1, PCOLCE2, BTNL2, INSM2, GML, SLC43A2, HDX, PRKCD, GOSR1, SEC23IP, WFDC2, CALCOCO2, DLX3, BET1, FBXO44, NAALAD2, DMBX1, IGBP1, C4BPA, GMPR, TIAL1,
SBF2, PCCB, C1GALT1, SEC24B, LAMTOR3, TMPRSS15, MBOAT7, JTB, HS6ST1, HIBADH, DHX40, PHEX, PLAAT5, ERN2, KLHL12, ZNF202, TCF7L2, CCK, HES6, SPAG11A, TRIM47, MSRA, MALL, MXD4, RIPOR2,
MACO1, LDHD, ACAT2, HTR3B, MIR146A, SPAG11B, SEC13, CLEC3B, CITED2, PAPPA, MTR, STAP1, LRAT, SP6, CYP2C19, GHSR, SLC35E2B, PLA2G2F, GYS1, LY6D, ANOS1, HAMP, SLC27A3, TG, SLC27A5,
NDP, MMP28, CYP21A2, MIB2, APC2, PLA2G5, LEF1, ZKSCAN1, C1QTNF9, IGLV1-50, C4B, CCL13, TNFRSF14, CMC2, CSGALNACT2, DDIT4L, CARTPT, M6PR
